microRNA set: regulation of establishment of protein localization (GO:0070201)
Species: Rattus norvegicus
Database: miEAA, GO Annotations indirect mature

microRNAs (2):
- rno-miR-146a-5p
- rno-miR-128-3p
